INSR
Homo sapiens, Harmonizome dataset Pathway Commons Protein-Protein Interactions

insulin receptor. After removal of the precursor signal peptide, the insulin receptor precursor is post-translationally cleaved into two chains (alpha and beta) that are covalently linked. Binding of insulin to the insulin receptor (INSR) stimulates glucose uptake. Two transcript variants encoding different isoforms have been found for this gene. [provided by RefSeq, Jul 2008] (NCBI Entrez Gene Database, 3643)

Link: http://www.ncbi.nlm.nih.gov/gene/3643
Set type: interacting protein
Association: protein-protein associations from low-throughput or high-throughput protein-protein interaction data
Measurement: association by data aggregation

Genes (224):
ATF2, BRD3, SIK3, PTPN2, IKBKE, CSNK1A1, HNF1A, UBC, PPP1R3A, MAPK15, CDC23, CDC27, PIK3CA, JAK1, EPHB2, INPPL1, SLK, CDK1, INPP5D, ENPP1, PHB1, MAP4K2, GSK3B, RHOB, PTPRF,
PRKCA, CALM1, RPS6KA6, AHSG, GRB14, CSNK1G1, SNX2, TEAD1, PIK3R3, ABL1, IGF2, KHDRBS1, GRB10, ANAPC1, MAPK1, CDK5, FRS2, YES1, SOCS3, NUDT5, PTPRG, KRT27, RPS6KA4, CSNK1G2, GAB1,
C1orf52, RACK1, CSNK2A1, SMAD2, CDK9, CAV1, PRKAA1, HRAS, SNX1, AKT1, CDC42BPA, SNX4, FES, TYK2, MOK, CRK, PTPRO, KNSTRN, RPS6KA1, CDK3, TUBG1, ACP1, MAPK3, CDK12, MAPK9,
DNAJA1, PRKAB1, ULK3, MAP3K2, ATM, CRKL, CAMK2B, CSNK2A2, CEACAM1, EPHB3, ARF6, ANAPC5, MTOR, SPEG, TEC, SOCS1, LYN, ANAPC4, TOR1AIP1, ATP5F1A, JAK2, CSNK1G3, PIK3R1, HCK, PHKG2,
IRS4, EPHA7, BLK, PRKCI, CAMK2G, ROCK2, SORBS1, ARHGAP5, ADRB2, CAMK2D, PPP1CC, GSK3A, PTK2B, CAMKK2, DOK4, BUB1B, FABP4, AURKA, RPS6KA3, CAMK2A, RAF1, EPHB1, STK16, ARHGAP26, AKT2,
FYN, CAV3, BTK, GAK, PTPN6, PTPN12, CSNK1A1L, SH2B1, ARRB2, PTPN1, BCLAF1, PLCG1, MAPK8, CBL, RPS27A, PTPRC, PRKCG, KIF20A, SGK1, FER, INS, PTPRB, CYTH3, PDPK1, PPP2CA,
SHC1, CYTH2, MAP3K11, EPHA5, EPHB4, PLK1, PRKCD, HGS, PRKCZ, CSNK1D, AGAP2, ANAPC7, CSNK1E, WEE1, CDK2, MAD2L1, TRIM28, DOK5, MAD1L1, CDK7, EPHA2, SH2B2, ARAF, ARF1, PIK3C2A,
SYNCRIP, PTPRK, VAV3, FGR, IRS1, SOCS2, DCN, NAMPT, BCR, CDC20, BMP2K, PTPRA, STAT5A, IGF1, RCN1, DOK1, PLK4, INSRR, MELK, YWHAB, PAK4, AURKB, CDC26, VAV1, SNX6,
AAK1, NFKBIA, TBK1, STAT5B, PTPRJ, RASA1, TNK1, BLVRA, SRC, ABL2, IRS2, NLK, NEK9, GRB7, PTPN11, PRKDC, CSK, MAPK14, IRF7, SOCS6, PTK2, ATR, GRB2, IGF1R
